Organism: Xenopus tropicalis
Source: Gene Ontology annotations
Aspect: biological process
Evidence codes: IBA biological aspect of ancestor; IEA electronic annotation

Genes annotated directly: acts upstream of or within, IEA (36):
angpt1, angpt2, angptl1, angptl2, angptl3, angptl4, angptl6, angptl7, f2, f2r, f2rl1, f2rl2, f2rl3, f3, fga, fgb, fgg, fgl1a, fgl1b, ifnar1, il10rb, il22ra1, LOC100485272, LOC100486832, LOC100490589,
LOC100490846, LOC100491016, LOC100492943, LOC100495707, LOC101730283, mfap4.2, p2ry12, plg, serpina10, serpind1, tfpi2

Genes annotated directly: acts upstream of or within, IEA | involved in, IBA (5):
- f10
- f7
- f9
- proc
- proz (protein Z, vitamin K-dependent plasma glycoprotein)

Genes annotated directly: involved in, IBA (6):
- hgfac (HGF activator)
- vwf (von Willebrand factor)
- LOC116408674 (acrosin-like)
- vkorc1 (vitamin K epoxide reductase complex, subunit 1)
- proc.2
- f12

Further genes annotated to more specific terms (7):
f13a1, adra2c, fermt3, axl, cd40lg, itgb3, p2ry1

GO term: blood coagulation
The sequential process in which the multiple coagulation factors of the blood interact, ultimately resulting in the formation of an insoluble fibrin clot; it may be divided into three stages: stage 1, the formation of intrinsic and extrinsic prothrombin converting principle; stage 2, the formation of thrombin; stage 3, the formation of stable fibrin polymers.
Identifier: GO:0007596
Synonyms: blood clotting
Parent terms: is a hemostasis; is a coagulation; part of wound healing
Child terms with annotated genes: platelet activation (14); blood coagulation, fibrin clot formation (6)
